DECITABINE
Homo sapiens, Probes & Drugs

Targets (15):
- HDAC5 (histone deacetylase 5): inhibitor
- HDAC7 (histone deacetylase 7): inhibitor
- HDAC11 (histone deacetylase 11): inhibitor
- HDAC9 (histone deacetylase 9): inhibitor
- DNMT3A (DNA methyltransferase 3 alpha): inhibitor; drug target
- HDAC8 (histone deacetylase 8): inhibitor
- ADRB1 (adrenoceptor beta 1): biochemical pActivity 4.72
- HDAC1 (histone deacetylase 1): inhibitor
- HDAC4 (histone deacetylase 4): inhibitor
- HDAC2 (histone deacetylase 2): inhibitor
- DNMT3B (DNA methyltransferase 3 beta): inhibitor
- DNMT1 (DNA methyltransferase 1): inhibitor; biochemical pActivity 7.52
- HDAC10 (histone deacetylase 10): inhibitor
- HDAC3 (histone deacetylase 3): inhibitor
- HDAC6 (histone deacetylase 6): inhibitor
